Relations of Homo sapiens UCK2 in MSigDB transcription factor motif sets, through Pathway Commons

UCK2 has its expression controlled by FOXO4; HNF4A; LEF1; NKX2-1; SOX5; SRY.